# glycerol dehydrogenase (NADP+) activity

Organism: Macaca mulatta
Source: Gene Ontology annotations
Aspect: molecular function
Evidence codes: IEA electronic annotation

Catalysis of the reaction: glycerol + NADP+ = D-glyceraldehyde + NADPH.

Genes annotated directly (1):
- AKR1A1 (aldo-keto reductase family 1 member A1): enables, IEA

Identifier: GO:0047956
Parent terms: is a oxidoreductase activity, acting on the CH-OH group of donors, NAD or NADP as acceptor
